Organism: Homo sapiens
Source: Human Protein Atlas

Genes (28):
IMP3, MAP3K20, RPF1, RPL11, RPS11, EMG1, RPS4X, NSUN4, RCC1L, MRPS27, FASTKD2, NOL12, DDX28, KDM2B, RPS4Y1, RPL37, RPS18, PTCD3, MRPS17, FASTKD5, RPL23A, CAVIN1, RPS4Y2, DDX55, RPL8,
RPL5, RPS9, ERAL1

Gene class: rRNA-binding
